Gene list: morphogenesis of an epithelium
Species: Homo sapiens
Database: Harmonizome dataset GO Biological Process Annotations 2025
Description: The process in which the anatomical structures of epithelia are generated and organized. An epithelium consists of closely packed cells arranged in one or more layers, that covers the outer surfaces of the body or lines any internal cavity or tube. (Gene Ontology, GO_0002009)
Link: http://amigo.geneontology.org/amigo/term/GO:0002009
Set type: biological process
Association: gene-biological process associations from curated gene annotations
Measurement: association by literature curation

Genes (32):
ACTG1 AHI1 AIRE ARHGAP12 DAG1 FGFR2 FLG2 GREB1 GREB1L IFT54 KDF1 KDM2B KLK14 KRT12 KRT16 KRT6A LHX1 LIN7C NHERF1 NPHP3 PALS1 POTEF PRKX RIPK4 SOX10
SOX8 SOX9 TBX18 TIMELESS TNNC1 VCL WNT10A
